Relations of Homo sapiens ZBTB18 in curated interaction databases, through Pathway Commons

ZBTB18 interacts with ACTBL2 (IntAct) [PMID 35800763]; ACTG1 (IntAct) [PMID 35800763]; ACTN1 (IntAct) [PMID 35800763]; ACTN4 (IntAct) [PMID 35800763]; ACTR2 (IntAct) [PMID 35800763]; ACTR3 (IntAct) [PMID 35800763]; ADAR (IntAct) [PMID 35800763]; ADD1 (IntAct) [PMID 35800763]; AFDN (IntAct) [PMID 35800763]; AHNAK (IntAct) [PMID 35800763]; ALDOA (IntAct) [PMID 35800763]; AMY2B (IntAct/BioGRID) [PMID 36414381]; ANXA1 (IntAct) [PMID 35800763]; AP2A1 (IntAct) [PMID 35800763]; AP2A2 (IntAct) [PMID 35800763]; AP2B1 (IntAct) [PMID 35800763]; ARHGEF17 (IntAct) [PMID 35800763]; ARPC3 (IntAct) [PMID 35800763]; ATP1A1 (IntAct) [PMID 35800763]; ATP5F1A (IntAct) [PMID 35800763]; ATP5F1B (IntAct) [PMID 35800763]; ATP6V1A (IntAct) [PMID 35800763]; ATXN1L (IntAct/BioGRID) [PMID 28514442, 33961781]; ATXN2L (IntAct) [PMID 35800763]; BASP1 (IntAct) [PMID 35800763].
ZBTB18 interacts with BCLAF1 (IntAct) [PMID 35800763]; CALD1 (IntAct) [PMID 35800763]; CALM2 (IntAct) [PMID 35800763]; CAPRIN1 (IntAct) [PMID 35800763]; CAPZA1 (IntAct) [PMID 35800763]; CAPZA2 (IntAct) [PMID 35800763]; CAPZB (IntAct) [PMID 35800763]; CAVIN1 (IntAct) [PMID 35800763]; CBR1 (IntAct/BioGRID) [PMID 36414381]; CBR3 (IntAct/BioGRID) [PMID 36414381]; CCT2 (IntAct/BioGRID) [PMID 35800763, 36414381]; CCT3 (IntAct/BioGRID) [PMID 35800763, 36414381]; CCT4 (IntAct/BioGRID) [PMID 36414381]; CCT5 (IntAct/BioGRID) [PMID 35800763, 36414381]; CCT6A (IntAct/BioGRID) [PMID 36414381]; CCT7 (IntAct/BioGRID) [PMID 35800763, 36414381]; CCT8 (IntAct/BioGRID) [PMID 35800763, 36414381]; CD109 (IntAct) [PMID 35800763]; CD44 (IntAct) [PMID 35800763]; CD58 (IntAct) [PMID 35800763]; CDC42 (IntAct) [PMID 35800763]; CDH13 (IntAct) [PMID 35800763]; CDH2 (IntAct) [PMID 35800763]; CEP89 (IntAct) [PMID 35800763]; CFL1 (IntAct) [PMID 35800763].
ZBTB18 interacts with CFL2 (IntAct) [PMID 35800763]; CIC (IntAct/BioGRID) [PMID 28514442, 33961781]; CKAP4 (IntAct) [PMID 35800763]; CLINT1 (IntAct) [PMID 35800763]; CLTC (IntAct/BioGRID) [PMID 35800763, 36414381]; CORO1C (IntAct) [PMID 35800763]; CPNE6 (HPRD) [PMID 16169070]; CRYBG1 (IntAct) [PMID 35800763]; CTBP1 (IntAct/BioGRID) [PMID 24722188, 28514442, 33961781, 35800763, 36414381]; CTBP2 (IntAct/BioGRID) [PMID 25416956, 32296183, 32971103, 33961781, 35800763, 36414381]; CTNNA1 (IntAct) [PMID 35800763]; CTNNA2 (IntAct) [PMID 35800763]; CTNNB1 (IntAct) [PMID 35800763]; CTTN (IntAct) [PMID 35800763]; CUL4A (BioGRID) [PMID 30945288]; CYP4F12 (IntAct/BioGRID) [PMID 28514442, 33961781]; DAPK3 (IntAct) [PMID 35800763]; DBN1 (IntAct) [PMID 35800763]; DCD (IntAct/BioGRID) [PMID 36414381]; DDX1 (IntAct) [PMID 35800763]; DDX17 (IntAct) [PMID 35800763]; DDX5 (IntAct) [PMID 35800763]; DDX6 (IntAct) [PMID 35800763]; DHX15 (IntAct) [PMID 35800763]; DHX30 (IntAct) [PMID 35800763].
ZBTB18 interacts with DHX9 (IntAct) [PMID 35800763]; DLST (IntAct) [PMID 35800763]; DNAJB4 (IntAct) [PMID 35800763]; DNASE1L1 (IntAct) [PMID 35800763]; DNMT3A (BioGRID/HPRD) [PMID 11350943, 15616584]; DNMT3B (HPRD) [PMID 11350943]; DSG1 (IntAct) [PMID 35800763]; DSP (IntAct) [PMID 35800763]; DST (IntAct) [PMID 35800763]; EDIL3 (IntAct) [PMID 35800763]; EEF1A1P5 (IntAct) [PMID 36414381]; EEPD1 (IntAct) [PMID 35800763]; EFR3A (IntAct) [PMID 35800763]; EIF3A (IntAct) [PMID 35800763]; EIF3B (IntAct) [PMID 35800763]; EIF3D (IntAct) [PMID 35800763]; EIF3L (IntAct) [PMID 35800763]; EIF4G1 (IntAct) [PMID 35800763]; ELAVL1 (IntAct/BioGRID) [PMID 19322201, 35800763]; EMD (IntAct) [PMID 35800763]; ENO1 (IntAct) [PMID 35800763]; ERBIN (IntAct) [PMID 35800763]; EWSR1 (IntAct) [PMID 35800763]; FAM120A (IntAct) [PMID 35800763]; FAM120C (IntAct) [PMID 35800763].
ZBTB18 interacts with FAM98A (IntAct) [PMID 35800763]; FBXL17 (IntAct/BioGRID) [PMID 24035498, 30190310, 33961781]; FLII (IntAct) [PMID 35800763]; FLNA (IntAct/BioGRID) [PMID 35800763, 36414381]; FLNB (IntAct) [PMID 35800763]; FLOT1 (IntAct) [PMID 35800763]; FLOT2 (IntAct) [PMID 35800763]; FMR1 (IntAct) [PMID 35800763]; FUS (IntAct) [PMID 35800763]; FXR1 (IntAct) [PMID 35800763]; FXR2 (IntAct) [PMID 35800763]; FYN (IntAct) [PMID 35800763]; G3BP1 (IntAct) [PMID 35800763]; G3BP2 (IntAct) [PMID 35800763]; GAPDH (IntAct) [PMID 35800763]; GFAP (IntAct) [PMID 35800763]; GLIPR2 (IntAct) [PMID 35800763]; GNA11 (IntAct) [PMID 35800763]; GNAI1 (IntAct) [PMID 35800763]; GNAI2 (IntAct) [PMID 35800763]; GNAI3 (IntAct) [PMID 35800763]; GNAO1 (IntAct) [PMID 35800763]; GNAS (IntAct) [PMID 35800763]; GNB1 (IntAct) [PMID 35800763]; GNG12 (IntAct) [PMID 35800763].
ZBTB18 interacts with GPC1 (IntAct) [PMID 35800763]; GSN (IntAct) [PMID 35800763]; GSTP1 (IntAct/BioGRID) [PMID 35800763, 36414381]; HADHA (IntAct) [PMID 35800763]; HADHB (IntAct) [PMID 35800763]; HNRNPA2B1 (IntAct) [PMID 35800763]; HNRNPA3 (IntAct) [PMID 35800763]; HNRNPAB (IntAct) [PMID 35800763]; HNRNPK (IntAct) [PMID 35800763]; HNRNPM (IntAct) [PMID 35800763]; HNRNPR (IntAct) [PMID 35800763]; HNRNPU (IntAct) [PMID 35800763]; HNRNPUL1 (IntAct) [PMID 35800763]; HOXA3 (BioGRID) [PMID 36414381]; HSP90AA1 (IntAct) [PMID 35800763]; HSP90AB1 (IntAct) [PMID 35800763]; HSP90AB2P (IntAct) [PMID 35800763]; HSP90B1 (IntAct) [PMID 35800763]; HSPA1A (IntAct/BioGRID) [PMID 35800763, 36414381]; HSPA1B (IntAct/BioGRID) [PMID 35800763, 36414381]; HSPA4 (IntAct) [PMID 35800763]; HSPA5 (IntAct/BioGRID) [PMID 35800763, 36414381]; HSPA6 (IntAct/BioGRID) [PMID 36414381]; HSPA7 (BioGRID) [PMID 36414381]; HSPA8 (IntAct/BioGRID) [PMID 33961781, 35800763, 36414381].
ZBTB18 interacts with HSPA9 (IntAct/BioGRID) [PMID 35800763, 36414381]; HSPB1 (IntAct) [PMID 35800763]; HSPH1 (IntAct) [PMID 35800763]; IDE (IntAct) [PMID 35800763]; IFI16 (IntAct) [PMID 35800763]; IGF2BP2 (IntAct) [PMID 35800763]; IGF2BP3 (IntAct) [PMID 35800763]; IGKV2D-28 (IntAct) [PMID 35800763]; ILF3 (IntAct) [PMID 35800763]; IMMT (IntAct) [PMID 35800763]; INF2 (IntAct) [PMID 35800763]; INTS15 (HPRD) [PMID 16169070]; IQGAP1 (IntAct) [PMID 35800763]; JUP (IntAct) [PMID 35800763]; KATNAL2 (IntAct) [PMID 35800763]; KDM1A (BioGRID) [PMID 36414381]; KIF20A (IntAct) [PMID 35800763]; KPNB1 (IntAct/BioGRID) [PMID 35800763]; KRT18 (IntAct) [PMID 35800763]; LARP1 (IntAct) [PMID 35800763]; LGALS1 (IntAct) [PMID 35800763]; LIMA1 (IntAct) [PMID 35800763]; LIMCH1 (IntAct) [PMID 35800763]; LMO7 (IntAct) [PMID 35800763]; LRRFIP2 (IntAct) [PMID 35800763].
ZBTB18 interacts with LUZP1 (IntAct) [PMID 35800763]; LYN (IntAct) [PMID 35800763]; MAP1B (IntAct) [PMID 35800763]; MOXD1 (IntAct) [PMID 35800763]; MPRIP (IntAct) [PMID 35800763]; MTDH (IntAct) [PMID 35800763]; MVP (IntAct) [PMID 35800763]; MYC (IntAct) [PMID 21150319]; MYH10 (IntAct) [PMID 35800763]; MYH14 (IntAct) [PMID 35800763]; MYH9 (IntAct) [PMID 35800763]; MYL6 (IntAct) [PMID 35800763]; MYLIP (IntAct/BioGRID) [PMID 32296183]; MYLK (IntAct) [PMID 35800763]; MYO18A (IntAct) [PMID 35800763]; MYO1B (IntAct) [PMID 35800763]; MYO1C (IntAct) [PMID 35800763]; MYO5A (IntAct) [PMID 35800763]; MYO6 (IntAct) [PMID 35800763]; MYOF (IntAct) [PMID 35800763]; NCL (IntAct) [PMID 35800763]; NEFL (IntAct) [PMID 35800763]; NES (IntAct) [PMID 35800763]; NEXN (IntAct) [PMID 35800763]; NPM1 (IntAct) [PMID 35800763].
ZBTB18 interacts with NT5E (IntAct) [PMID 35800763]; NUCKS1 (HPRD) [PMID 16169070]; NUFIP2 (IntAct) [PMID 35800763]; OGDH (IntAct) [PMID 35800763]; PABPC1 (IntAct) [PMID 35800763]; PABPC4 (IntAct) [PMID 35800763]; PAICS (IntAct/BioGRID) [PMID 36414381]; PAK1 (IntAct/BioGRID) [PMID 20936779]; PALM (IntAct) [PMID 35800763]; PARP1 (IntAct) [PMID 35800763]; PAWR (IntAct) [PMID 35800763]; PCMT1 (IntAct/BioGRID) [PMID 36414381]; PDE8A (IntAct) [PMID 35800763]; PHLDB2 (IntAct) [PMID 35800763]; PI4KA (IntAct) [PMID 35800763]; PIK3R3 (IntAct/BioGRID) [PMID 32296183]; PKM (IntAct) [PMID 35800763]; PLCD1 (IntAct) [PMID 35800763]; PLEC (IntAct) [PMID 35800763]; POMGNT1 (IntAct/BioGRID) [PMID 21988832]; PPP1CA (IntAct) [PMID 35800763]; PPP1CB (IntAct) [PMID 35800763]; PPP1R12A (IntAct) [PMID 35800763]; PPP1R12B (IntAct) [PMID 35800763]; PPP1R12C (IntAct) [PMID 35800763].
ZBTB18 interacts with PPP1R18 (IntAct) [PMID 35800763]; PPP1R9B (IntAct) [PMID 35800763]; PRDX1 (IntAct/BioGRID) [PMID 36414381]; PRMT5 (IntAct) [PMID 35800763]; PRRC2C (IntAct) [PMID 35800763]; RAI14 (IntAct) [PMID 35800763]; RALA (IntAct) [PMID 35800763]; RAP2B (IntAct) [PMID 35800763]; RASA3 (IntAct) [PMID 35800763]; RBM10 (IntAct) [PMID 35800763]; RBM14 (IntAct) [PMID 35800763]; RCBTB1 (IntAct) [PMID 35800763]; RCBTB2 (IntAct/BioGRID) [PMID 28514442, 33961781]; RP2 (IntAct) [PMID 35800763]; RPA1 (IntAct) [PMID 35800763]; RPL12 (IntAct) [PMID 35800763]; RPL38 (IntAct) [PMID 35800763]; RPL5 (IntAct) [PMID 35800763]; RPLP1 (IntAct) [PMID 35800763]; RPN1 (IntAct) [PMID 35800763]; RPS13 (IntAct) [PMID 35800763]; RPS3 (IntAct) [PMID 35800763]; RPS7 (IntAct) [PMID 35800763]; RPS8 (IntAct) [PMID 35800763]; RRAS2 (IntAct) [PMID 35800763].
ZBTB18 interacts with RRBP1 (IntAct) [PMID 35800763]; RTCB (IntAct) [PMID 35800763]; RTRAF (IntAct) [PMID 35800763]; RXYLT1 (HPRD) [PMID 16169070]; SEMA7A (IntAct) [PMID 35800763]; SERBP1 (IntAct) [PMID 35800763]; SLC2A1 (IntAct) [PMID 35800763]; SNAP23 (IntAct) [PMID 35800763]; SND1 (IntAct) [PMID 35800763]; SNX1 (BioGRID) [PMID 33961781]; SORBS2 (IntAct) [PMID 35800763]; SPECC1 (IntAct) [PMID 35800763]; SPECC1L (IntAct) [PMID 35800763]; SPTAN1 (IntAct) [PMID 35800763]; SPTBN1 (IntAct) [PMID 35800763]; SQSTM1 (IntAct) [PMID 35800763]; SRC (IntAct) [PMID 35800763]; SRP14 (IntAct) [PMID 35800763]; STAU1 (IntAct) [PMID 35800763]; STK38 (IntAct) [PMID 35800763]; STRN4 (HPRD) [PMID 16169070]; SVIL (IntAct) [PMID 35800763]; SYNCRIP (IntAct) [PMID 35800763]; SYNM (IntAct) [PMID 35800763]; SYNPO (IntAct) [PMID 35800763].
ZBTB18 interacts with TAF15 (IntAct) [PMID 35800763]; TCP1 (IntAct/BioGRID) [PMID 35800763, 36414381]; TFCP2 (IntAct) [PMID 35800763]; THRAP3 (IntAct) [PMID 35800763]; THY1 (IntAct) [PMID 35800763]; TJP1 (IntAct) [PMID 35800763]; TMOD3 (IntAct) [PMID 35800763]; TNIP2 (BioGRID) [PMID 27609421]; TNKS1BP1 (IntAct) [PMID 35800763]; TPM1 (IntAct) [PMID 35800763]; TPM3 (IntAct) [PMID 35800763]; TPM4 (IntAct) [PMID 35800763]; TPRN (IntAct) [PMID 35800763]; TRIM46 (HPRD) [PMID 16169070]; TRIOBP (IntAct) [PMID 35800763]; TRPS1 (IntAct) [PMID 35800763]; TSN (BioGRID) [PMID 9756912]; TWF1 (IntAct) [PMID 35800763]; UACA (IntAct) [PMID 35800763]; UBB (IntAct/BioGRID) [PMID 36414381]; UBP1 (IntAct) [PMID 35800763]; UGDH (HPRD) [PMID 16169070]; ULBP2 (IntAct) [PMID 35800763]; UPF1 (IntAct) [PMID 35800763]; USP10 (IntAct) [PMID 35800763].
ZBTB18 interacts with VARS1 (IntAct) [PMID 35800763]; VCP (IntAct) [PMID 35800763]; VDAC1 (IntAct) [PMID 35800763]; VIM (IntAct) [PMID 35800763]; WDR1 (IntAct) [PMID 35800763]; XRCC5 (IntAct) [PMID 35800763]; XRCC6 (IntAct) [PMID 35800763]; YBX1 (IntAct) [PMID 35800763]; YBX3 (IntAct) [PMID 35800763]; YTHDF2 (IntAct) [PMID 35800763]; ZBTB2 (IntAct/BioGRID) [PMID 32296183]; ZBTB3 (IntAct/BioGRID) [PMID 28514442, 33961781]; ZBTB42 (IntAct/BioGRID) [PMID 28514442, 33961781]; ZC3HAV1 (IntAct) [PMID 35800763]; ZDHHC5 (IntAct) [PMID 35800763]; ZNF131 (IntAct/BioGRID) [PMID 28514442, 33961781]; ZNF217 (BioGRID) [PMID 36414381]; ZNF516 (BioGRID) [PMID 33961781].